Organism: Mus musculus
Source: miEAA, miRPathDB GO Biological process mature

microRNAs (9):
mmu-miR-135a-5p mmu-miR-151-3p mmu-miR-151-5p mmu-miR-135b-5p mmu-miR-463-3p mmu-miR-3093-3p mmu-miR-1936 mmu-miR-1960 mmu-miR-378b

microRNA set: lipid metabolic process
